# Congenital pulmonary lymphangiectasia

Organism: Homo sapiens
Source: Enrichr library Rare Diseases AutoRIF Gene Lists
Set type: genes associated with a disease
Resource: https://amp.pharm.mssm.edu/geneshot/

Genes (32):
- ACTA1 (actin alpha 1, skeletal muscle)
- CAST (calpastatin)
- CCBE1 (collagen and calcium binding EGF domains 1)
- CD34 (CD34 molecule)
- CHIA (chitinase acidic)
- FLT4 (fms related receptor tyrosine kinase 4)
- FOXC2 (forkhead box C2)
- GALT (galactose-1-phosphate uridylyltransferase)
- GLA (galactosidase alpha)
- KL (klotho)
- KRAS (KRas proto-oncogene, GTPase)
- LUM (lumican)
- MARCO (macrophage receptor with collagenous structure)
- MSN (moesin)
- MTM1 (myotubularin 1)
- MTOR (mechanistic target of rapamycin kinase)
- NOS1 (nitric oxide synthase 1)
- NOS3 (nitric oxide synthase 3)
- NRAS (NRAS proto-oncogene, GTPase)
- PIEZO1 (piezo type mechanosensitive ion channel component 1 (Er blood group))
- POLE (DNA polymerase epsilon, catalytic subunit)
- PPL (periplakin)
- PTER (phosphotriesterase related)
- PTPN11 (protein tyrosine phosphatase non-receptor type 11)
- PTS (6-pyruvoyltetrahydropterin synthase)
- RAF1 (Raf-1 proto-oncogene, serine/threonine kinase)
- SACS (sacsin molecular chaperone)
- SCGB1A1 (secretoglobin family 1A member 1)
- SHOC2 (SHOC2 leucine rich repeat scaffold protein)
- SOS1 (SOS Ras/Rac guanine nucleotide exchange factor 1)
- VEGFC (vascular endothelial growth factor C)
- WNT5A (Wnt family member 5A)
